Organism: Danio rerio
Source: FishEnrichr library Phenotype GeneRIF Predicted zscore
Set type: genes predicted for the term from their co-expression with genes already linked to it

Genes (72):
- dock1 (dedicator of cytokinesis 1)
- tmprss4a (transmembrane serine protease 4a)
- ednraa (endothelin receptor type Aa)
- p4ha2 (procollagen-proline, 2-oxoglutarate 4-dioxygenase (proline 4-hydroxylase), alpha polypeptide 2)
- calcrla (calcitonin receptor like receptor a)
- brca2 (BRCA2 DNA repair associated)
- dnmt1 (DNA methyltransferase 1)
- slc25a25a (solute carrier family 25 member 25a)
- gata5 (GATA binding protein 5)
- flii (FLII actin remodeling protein)
- hmmr (hyaluronan mediated motility receptor)
- tnpo2a (transportin 2a)
- wnt5b (wingless-type MMTV integration site family, member 5b)
- st14a (ST14 transmembrane serine protease matriptase a)
- sass6 (SAS-6 centriolar assembly protein)
- efemp2a (EGF-like fibulin extracellular matrix protein 2a)
- ctnna1 (catenin alpha 1)
- buc (bucky ball)
- tpcn2 (two pore segment channel 2)
- plk1 (polo-like kinase 1 (Drosophila))
- lnx2b (ligand of numb-protein X 2b)
- kif11 (kinesin family member 11)
- fgfr1a (fibroblast growth factor receptor 1a)
- pard6gb (par-6 family cell polarity regulator gamma b)
- cyp1c1 (cytochrome P450, family 1, subfamily C, polypeptide 1)
- tcf21 (transcription factor 21)
- jupa (junction plakoglobin a)
- aqp3a (aquaporin 3a)
- jdp2b (Jun dimerization protein 2b)
- mid1ip1l (MID1 interacting protein 1, like)
- stat3 (signal transducer and activator of transcription 3 (acute-phase response factor))
- foxc1b (forkhead box C1b)
- cdh1 (cadherin 1, type 1, E-cadherin (epithelial))
- dtl (denticleless E3 ubiquitin protein ligase adapter)
- pkd2 (polycystic kidney disease 2)
- klf4 (KLF transcription factor 4)
- sox19b (SRY-box transcription factor 19b)
- dazl (deleted in azoospermia like)
- vegfaa (vascular endothelial growth factor Aa)
- lbx2 (ladybird homeobox 2)
- cert1a (ceramide transporter 1a)
- sulf1 (sulfatase 1)
- jmjd6 (jumonji domain containing 6, arginine demethylase and lysine hydroxylase)
- tjp3 (tight junction protein 3)
- ncapd2 (non-SMC condensin I complex, subunit D2)
- creb3l2 (cAMP responsive element binding protein 3 like 2)
- bmb (brambleberry)
- ubr3 (ubiquitin protein ligase E3 component n-recognin 3)
- erbb2 (erb-b2 receptor tyrosine kinase 2)
- cxcl18b (chemokine (C-X-C motif) ligand 18b)
- mvp (major vault protein)
- efnb2b (ephrin B2b)
- rock2a (rho-associated, coiled-coil containing protein kinase 2a)
- top2a (DNA topoisomerase II alpha)
- mylipa (myosin regulatory light chain interacting protein a)
- wnt3a (wingless-type MMTV integration site family, member 3A)
- casp8 (caspase 8, apoptosis-related cysteine peptidase)
- ptges (prostaglandin E synthase)
- crabp2b (cellular retinoic acid binding protein 2, b)
- dlx3b (distal-less homeobox 3b)
- nus1 (NUS1 dehydrodolichyl diphosphate synthase subunit)
- myh9a (myosin, heavy chain 9a, non-muscle)
- cemip2 (cell migration inducing hyaluronidase 2)
- urb2 (URB2 ribosome biogenesis homolog)
- spry4 (sprouty homolog 4 (Drosophila))
- ahctf1 (AT-hook containing transcription factor 1)
- ca15b (carbonic anhydrase 15b)
- caprin2 (caprin family member 2)
- krt8 (keratin 8)
- mespaa (mesoderm posterior aa)
- cyp11a1.1 (cytochrome P450 family 11 subfamily A member 1, tandem duplicate 1)
- wls (Wnt ligand secretion mediator)

Gene list: pronephric tubule
